Organism: Mus musculus
Source: Mouse Genome Informatics, Mammalian Phenotype annotations of single-gene genotypes

Genes whose perturbation gives this phenotype (2):
- Akap12 (A kinase anchor protein 12): Akap12<tm1Ihg>/Akap12<tm1Ihg> PMID:18593908
- Cyp19a1 (cytochrome P450, family 19, subfamily a, polypeptide 1): Cyp19a1<tm1Esi>/Cyp19a1<tm1Esi> PMID:11356695

Phenotype: prostate gland ventral lobe hyperplasia
increase in the number of normal cells in normal arrangement in the prostate gland ventral lobe, typically resulting in increased size
Identifier: MP:0031365
Synonyms: hyperplastic prostate gland ventral lobe; hyperplastic ventral prostate lobe; ventral prostate hyperplasia; VP hyperplasia
Parent terms: is a enlarged prostate gland ventral lobe
